Organism: Homo sapiens
Source: DisGeNET, all sources
Class: Disease or Syndrome

Score below 0.1, mostly text-mined (10):
SRD5A2, AKR1D1, AR, HSD17B3, MTRR, TH, HSD17B7, DHRS11, NADK2, HSD17B13

Disease: Deficiency of reductase
UMLS: C1291316
